Cholesterol 24-monooxygenase (CYP46A1)
Therapeutic Target Database, discontinued target

Gene: CYP46A1
Synonyms: Cytochrome P450 46A1; Cholesterol 24S-hydroxylase; CYP46; CH24H
EC number: EC 1.14.14.25
Function: P450 monooxygenase that plays a major role in cholesterol homeostasis in the brain. Primarily catalyzes the hydroxylation (with S stereochemistry) at C-24 of cholesterol side chain, triggering cholesterol diffusion out of neurons and its further degradation. By promoting constant cholesterol elimination in neurons, may activate the mevalonate pathway and coordinate the synthesis of new cholesterol and nonsterol isoprenoids involved in synaptic activity and learning (By similarity). Further hydroxylates cholesterol derivatives and hormone steroids on both the ring and side chain of these molecules, converting them into active oxysterols involved in lipid signaling and biosynthesis. Acts as an epoxidase converting cholesta-5,24-dien-3beta-ol/desmosterol into (24S),25-epoxycholesterol, an abundant lipid ligand of nuclear NR1H2 and NR1H3 receptors shown to promote neurogenesis in developing brain. May also catalyze the oxidative metabolism of xenobiotics, such as clotrimazole.

Drugs by highest clinical status
Discontinued in Phase 1: RC-8800 (inhibitor)
